cerebellar molecular layer morphogenesis (GO:0021687)
Homo sapiens, miEAA, GO Annotations indirect mature

microRNAs (3):
hsa-miR-193b-3p, hsa-miR-223-3p, hsa-miR-7-5p
